Gene set: PMC7796379 F2
Species: Homo sapiens
Database: Enrichr library PFOCR Pathways 2023
Study: PMC7796379
Set type: genes read from a pathway figure of a published paper
Resource: https://pfocr.wikipathways.org/

Genes (9):
- APC (APC regulator of Wnt signaling pathway)
- C2 (complement C2)
- CXCL12 (C-X-C motif chemokine ligand 12)
- CXCR4 (C-X-C motif chemokine receptor 4)
- HMGB1 (high mobility group box 1)
- PC (pyruvate carboxylase)
- PCX
- TAF1A (TATA-box binding protein associated factor, RNA polymerase I subunit A)
- TLR4 (toll like receptor 4)
